Organism: Mus musculus
Source: MSigDB 2026.2.Mm, Mammalian Phenotype Ontology

Members (6):
Gas2l2 Pikfyve Pitx2 Setd5 Sh3pxd2a Xpnpep1

Gene set: MP_ABNORMAL_SUPERIOR_VENA_CAVA_MORPHOLOGY
any structural anomaly of the principal vein draining blood from the upper portion of the body and delivering it to the right ventricle of the heart
Exact source: MP:0006064
